Organism: Homo sapiens
Source: Enrichr library DSigDB
Set type: genes related to a drug: targets, kinase assay hits, perturbation signatures and literature links
Resource: http://tanlab.ucdenver.edu/DSigDB/DSigDBv1.0/

Genes (32):
- DDR2 (discoidin domain receptor tyrosine kinase 2)
- IL6 (interleukin 6)
- TNF (tumor necrosis factor)
- TACR2 (tachykinin receptor 2)
- HTR2A (5-hydroxytryptamine receptor 2A)
- F3 (coagulation factor III, tissue factor)
- HTR6 (5-hydroxytryptamine receptor 6)
- PRDX2 (peroxiredoxin 2)
- CYP2C9 (cytochrome P450 family 2 subfamily C member 9)
- CPZ (carboxypeptidase Z)
- IDH1 (isocitrate dehydrogenase (NADP(+)) 1)
- EPS15 (epidermal growth factor receptor pathway substrate 15)
- NR1H4 (nuclear receptor subfamily 1 group H member 4)
- THPO (thrombopoietin)
- CYP1A2 (cytochrome P450 family 1 subfamily A member 2)
- BBS9 (Bardet-Biedl syndrome 9)
- MAPT (microtubule associated protein tau)
- SLC7A1 (solute carrier family 7 member 1)
- ABCA1 (ATP binding cassette subfamily A member 1)
- KRIT1 (KRIT1 ankyrin repeat containing)
- CYP3A4 (cytochrome P450 family 3 subfamily A member 4)
- HTR7 (5-hydroxytryptamine receptor 7)
- CAV3 (caveolin 3)
- TP53 (tumor protein p53)
- HTR1A (5-hydroxytryptamine receptor 1A)
- CYP2C8 (cytochrome P450 family 2 subfamily C member 8)
- TDP1 (tyrosyl-DNA phosphodiesterase 1)
- HTR2C (5-hydroxytryptamine receptor 2C)
- PRL (prolactin)
- CYP2D6 (cytochrome P450 family 2 subfamily D member 6 (gene/pseudogene))
- CDT1 (chromatin licensing and DNA replication factor 1)
- TNFRSF13C (TNF receptor superfamily member 13C)

Gene list: chlorpromazine BOSS
